Gene set: negative regulation of fat cell differentiation
Species: Homo sapiens
Database: Harmonizome dataset GO Biological Process Annotations 2025
Description: Any process that stops, prevents, or reduces the frequency, rate or extent of adipocyte differentiation. (Gene Ontology, GO_0045599)
Link: http://amigo.geneontology.org/amigo/term/GO:0045599
Set type: biological process
Association: gene-biological process associations from curated gene annotations
Measurement: association by literature curation

Genes (33):
- ENPP1 (ectonucleotide pyrophosphatase/phosphodiesterase 1)
- TRIB3 (tribbles pseudokinase 3)
- FERMT2 (FERM domain containing kindlin 2)
- SIRT2 (sirtuin 2)
- GPER1 (G protein-coupled estrogen receptor 1)
- FOXO1 (forkhead box O1)
- IL6 (interleukin 6)
- WNT1 (Wnt family member 1)
- BMAL1 (basic helix-loop-helix ARNT like 1)
- WWTR1 (WW domain containing transcription regulator 1)
- TRIB2 (tribbles pseudokinase 2)
- SIRT1 (sirtuin 1)
- TRIO (trio Rho guanine nucleotide exchange factor)
- ZFP36L2 (ZFP36 like 2 zinc finger CCCH-type)
- PTGR3 (prostaglandin reductase 3)
- RUNX1T1 (RUNX1 partner transcriptional co-repressor 1)
- ANKRD26 (ankyrin repeat domain 26)
- BMP2 (bone morphogenetic protein 2)
- LRP3 (LDL receptor related protein 3)
- WNT5A (Wnt family member 5A)
- ASXL1 (ASXL transcriptional regulator 1)
- GPS2 (G protein pathway suppressor 2)
- FLCN (folliculin)
- TGFB1 (transforming growth factor beta 1)
- TNF (tumor necrosis factor)
- YAP1 (Yes1 associated transcriptional regulator)
- CCDC85B (coiled-coil domain containing 85B)
- WNT10B (Wnt family member 10B)
- SMAD3 (SMAD family member 3)
- RORA (RAR related orphan receptor A)
- E2F1 (E2F transcription factor 1)
- ADIPOQ (adiponectin, C1Q and collagen domain containing)
- BBS12 (Bardet-Biedl syndrome 12)
